Phenotype: decreased interleukin-18 secretion
Species: Mus musculus
Database: Mouse Genome Informatics, Mammalian Phenotype annotations of single-gene genotypes
Description: reduction in the production or release of a cytokine which enhances the cytotoxic activity of NK cells and cytotoxic T-cells and appears to play a role both as neuroimmunomodulator and in the induction of mucosal immunity
Identifier: MP:0008685
Synonyms: decreased IFN-gamma inducing factor secretion; decreased IL-18 secretion; decreased IL18 secretion; decreased interferon-gamma inducing factor secretion; reduced IFN-gamma inducing factor secretion; reduced IL-18 secretion
Parent terms: is a abnormal interleukin-18 secretion

Genes whose perturbation gives this phenotype (9):
- Aim2 (absent in melanoma 2): Aim2<Gt(CSG445)Byg>/Aim2<Gt(CSG445)Byg> PMID:20351692; Aim2<tm1.1Vmd>/Aim2<tm1.1Vmd> PMID:20457908; Aim2<tm1Ktak>/Aim2<tm1Ktak> PMID:22695634
- Casp4 (caspase 4, apoptosis-related cysteine peptidase): Casp4<tm1Yuan>/Casp4<tm1Yuan> PMID:29472103
- Cd209b (CD209b antigen): Cd209b<tm1Anjm>/Cd209b<tm1Anjm> PMID:20130211
- Gbp5 (guanylate binding protein 5): Gbp5<tm1Tigm>/Gbp5<tm1Tigm> PMID:22461501
- Nek7 (NIMA (never in mitosis gene a)-related expressed kinase 7): Nek7<M1Btlr>/Nek7<M1Btlr> PMID:26642356; Nek7<M1Btlr>/Nek7<+> PMID:26642356
- Nlrp6 (NLR family, pyrin domain containing 6): Nlrp6<tm1Flv>/Nlrp6<tm1Flv> PMID:21565393
- Peli2 (pellino 2): Peli2<tm1.1Arte>/Peli2<tm1.1Arte> PMID:29674674
- Pycard (PYD and CARD domain containing): Pycard<tm1Vmd>/Pycard<tm1Vmd> PMID:15190255; Pycard<tm1Tno>/Pycard<tm1Tno> PMID:15507117; Pycard<tm1Vmd>/Pycard<tm1Vmd> PMID:16407890; 1 more
- Slc15a4 (solute carrier family 15, member 4): Slc15a4<tm1Tkyo>/Slc15a4<tm1Tkyo> PMID:21277849
